Esophagitis
Homo sapiens, miEAA, HMDD precursor

microRNAs (3):
- hsa-mir-145
- hsa-mir-143
- hsa-mir-205
